Transcription factor: NAC6 (AT5G39610)
Species: Arabidopsis thaliana
Database: AGRIS AtRegNet

DAP-seq targets, PMID 27203113 (2466):
3BETAHSD/D1, 4CL5, 5PTase12, AAE12, AAP3, ABCA3, ABCA4, ABCA5, ABCA6, ABCA7, ABCA8, ABCB14, ABCB17, ABCB2, ABCB3, ABCB7, ABCC10, ABCC12, ABCC14, ABCC4, ABCD1, ABCE3, ABCG11, ABCG17, ABCG18,
ABCG19, ABCG23, ABCG26, ABCG29, ABCG31, ABCG33, ABCG35, ABCG38, ABCG4, ABCG42, ABCG8, ABCI16, ABCI9, ACHT3, ACR3, ACR8, ACS11, ACS2, ACS4, ACS5, ACS7, ACS9, ACT12, ACT4, ACYB-2,
ADC2, AFB5, AGAL2, AGB1, AGF1, AGL23, AGL56, AGL6, AGL82, AGL83, AGL86, AGL95, AGL99, AGO7, AGP27, AGP41, AGT, AIG1, AIRP1, AIRP2, AK3, AKN2, AL7, ALDH2B4, ALDH3F1,
ALDH3H1, ALPHA-SNAP1, AME3, AMT1;4, AMT2, AMY1, AMY2, ANAC026, ANAC087, ANNAT4, AO1, AOX1B, AP4.3A, APA1, APK2A, APS2, APT5, APX3, AR781, ARAB-1, ARAD2, ARD3, ARF6, ARI12, ARO1,
ASE3, ASL1, ASN3, AT1G01130, AT1G01180, AT1G01390, AT1G01453, AT1G01660, AT1G02460, AT1G02470, AT1G02540, AT1G02630, AT1G02670, AT1G03010, AT1G03390, AT1G03620, AT1G03670, AT1G03990, AT1G04350, AT1G04360, AT1G04380, AT1G05020, AT1G05340, AT1G05670, AT1G05675,
AT1G05700, AT1G05990, AT1G06148, AT1G06340, AT1G06890, AT1G06923, AT1G07050, AT1G07190, AT1G07850, AT1G08040, AT1G08125, AT1G08790, AT1G08890, AT1G09176, AT1G09370, AT1G09390, AT1G09640, AT1G09680, AT1G10330, AT1G10340, AT1G10385, AT1G10400, AT1G10610, AT1G10640, AT1G11040,
AT1G11070, AT1G11410, AT1G11440, AT1G11520, AT1G11640, AT1G11770, AT1G11860, AT1G12244, AT1G12855, AT1G13310, AT1G13640, AT1G13755, AT1G14160, AT1G14240, AT1G14450, AT1G14780, AT1G15560, AT1G15772, AT1G15850, AT1G16180, AT1G16320, AT1G16560, AT1G16760, AT1G16770, AT1G16905,
AT1G16950, AT1G17010, AT1G17744, AT1G17780, AT1G18191, AT1G18390, AT1G18960, AT1G19160, AT1G19200, AT1G19530, AT1G19540, AT1G20320, AT1G20360, AT1G20520, AT1G20740, AT1G20790, AT1G20820, AT1G20920, AT1G20990, AT1G21140, AT1G21220, AT1G21290, AT1G21350, AT1G21400, AT1G21528,
AT1G21975, AT1G22160, AT1G22230, AT1G22350, AT1G22570, AT1G22660, AT1G22885, AT1G23030, AT1G23040, AT1G23149, AT1G23150, AT1G23200, AT1G23390, AT1G23510, AT1G23520, AT1G23560, AT1G23830, AT1G24110, AT1G24212, AT1G24420, AT1G24430, AT1G24485, AT1G25240, AT1G25300, AT1G25400,
AT1G25530, AT1G26140, AT1G26380, AT1G26390, AT1G26400, AT1G26410, AT1G26420, AT1G26640, AT1G26970, AT1G27050, AT1G27170, AT1G27260, AT1G27710, AT1G27850, AT1G27860, AT1G27930, AT1G27990, AT1G28020, AT1G28040, AT1G28260, AT1G28323, AT1G28610, AT1G28650, AT1G28685, AT1G28700,
AT1G28720, AT1G29020, AT1G29025, AT1G29080, AT1G29090, AT1G29100, AT1G29140, AT1G29475, AT1G29640, AT1G29660, AT1G29715, AT1G29720, AT1G30050, AT1G30080, AT1G30190, AT1G30250, AT1G30282, AT1G30700, AT1G30710, AT1G30755, AT1G30820, AT1G30910, AT1G30925, AT1G31093, AT1G31300,
AT1G31450, AT1G31530, AT1G31550, AT1G31720, AT1G32250, AT1G32385, AT1G32390, AT1G32470, AT1G32700, AT1G32890, AT1G32910, AT1G33290, AT1G33320, AT1G33440, AT1G33530, AT1G33670, AT1G34050, AT1G34100, AT1G34470, AT1G34490, AT1G34500, AT1G34520, AT1G34530, AT1G34545, AT1G34575,
AT1G35350, AT1G35420, AT1G36110, AT1G36880, AT1G42980, AT1G43020, AT1G43030, AT1G44160, AT1G45063, AT1G45545, AT1G47610, AT1G48060, AT1G48070, AT1G48400, AT1G48405, AT1G48510, AT1G48598, AT1G48870, AT1G48980, AT1G49050, AT1G49110, AT1G49250, AT1G49280, AT1G49390, AT1G49450,
AT1G49470, AT1G49610, AT1G49750, AT1G49900, AT1G49960, AT1G49975, AT1G50050, AT1G50070, AT1G50210, AT1G50280, AT1G50330, AT1G50450, AT1G50630, AT1G50870, AT1G51410, AT1G51440, AT1G51790, AT1G51860, AT1G51890, AT1G51900, AT1G52085, AT1G52190, AT1G52210, AT1G52220, AT1G52370,
AT1G52490, AT1G52560, AT1G52660, AT1G53010, AT1G53330, AT1G53430, AT1G53530, AT1G53543, AT1G53560, AT1G53625, AT1G53820, AT1G53930, AT1G54230, AT1G54640, AT1G55030, AT1G55240, AT1G55430, AT1G55550, AT1G55604, AT1G55770, AT1G55880, AT1G56030, AT1G56040, AT1G56400, AT1G56710,
AT1G57565, AT1G57580, AT1G57610, AT1G57790, AT1G58040, AT1G58120, AT1G58122, AT1G59453, AT1G59550, AT1G59675, AT1G59860, AT1G60010, AT1G60160, AT1G60240, AT1G60370, AT1G60520, AT1G60590, AT1G60750, AT1G60783, AT1G61050, AT1G61060, AT1G61420, AT1G61440, AT1G61460, AT1G61575,
AT1G61600, AT1G61610, AT1G61620, AT1G61660, AT1G61880, AT1G62170, AT1G62290, AT1G62320, AT1G62420, AT1G62520, AT1G62870, AT1G62981, AT1G63100, AT1G63170, AT1G63220, AT1G63530, AT1G63600, AT1G64020, AT1G64035, AT1G64065, AT1G64270, AT1G64290, AT1G64830, AT1G65130, AT1G65140,
AT1G65170, AT1G65875, AT1G66060, AT1G66110, AT1G66130, AT1G66190, AT1G66210, AT1G66450, AT1G66553, AT1G66810, AT1G66820, AT1G66830, AT1G66860, AT1G66920, AT1G66940, AT1G66990, AT1G67000, AT1G67020, AT1G67270, AT1G67340, AT1G67430, AT1G67570, AT1G67855, AT1G67856, AT1G68220,
AT1G68526, AT1G68552, AT1G68620, AT1G69030, AT1G69160, AT1G69572, AT1G69580, AT1G69630, AT1G69710, AT1G69730, AT1G69840, AT1G69860, AT1G69910, AT1G70030, AT1G70120, AT1G70200, AT1G70380, AT1G70750, AT1G70820, AT1G71000, AT1G71015, AT1G72100, AT1G72460, AT1G72620, AT1G73160,
AT1G73340, AT1G73490, AT1G73610, AT1G73760, AT1G73850, AT1G74940, AT1G75050, AT1G75090, AT1G75260, AT1G76250, AT1G76280, AT1G76290, AT1G76380, AT1G76800, AT1G76892, AT1G76940, AT1G77020, AT1G77095, AT1G77480, AT1G77660, AT1G78400, AT1G78450, AT1G78720, AT1G78820, AT1G78940,
AT1G78990, AT1G79245, AT1G79620, AT1G80060, AT1G80120, AT1G80150, AT1G80320, AT1G80450, AT1G80530, AT1G80540, AT1G80831, AT1G80960, AT1G80970, AT2G01023, AT2G01554, AT2G01580, AT2G02400, AT2G02770, AT2G02900, AT2G03200, AT2G03500, AT2G03610, AT2G04050, AT2G04480, AT2G04540,
AT2G05060, AT2G05330, AT2G06060, AT2G06908, AT2G07550, AT2G07687, AT2G11190, AT2G12320, AT2G13116, AT2G13623, AT2G14110, AT2G14200, AT2G14500, AT2G14535, AT2G14550, AT2G14690, AT2G15325, AT2G15640, AT2G15760, AT2G16050, AT2G16220, AT2G16230, AT2G16310, AT2G16380, AT2G16520,
AT2G16730, AT2G16760, AT2G16960, AT2G17000, AT2G17010, AT2G17060, AT2G17160, AT2G17170, AT2G17740, AT2G17845, AT2G18193, AT2G18330, AT2G18370, AT2G18480, AT2G18540, AT2G18780, AT2G18860, AT2G19210, AT2G19220, AT2G19410, AT2G19420, AT2G19890, AT2G19910, AT2G19920, AT2G20030,
AT2G20350, AT2G20670, AT2G20970, AT2G21300, AT2G22650, AT2G22795, AT2G22890, AT2G23400, AT2G23450, AT2G23680, AT2G23755, AT2G23830, AT2G24130, AT2G24140, AT2G24700, AT2G24800, AT2G25450, AT2G25605, AT2G26030, AT2G26240, AT2G26450, AT2G26490, AT2G26695, AT2G26750, AT2G27130,
AT2G27270, AT2G27670, AT2G27980, AT2G28270, AT2G28490, AT2G28580, AT2G28590, AT2G28690, AT2G28770, AT2G29010, AT2G29040, AT2G29180, AT2G29220, AT2G29250, AT2G29280, AT2G29300, AT2G29360, AT2G29370, AT2G29430, AT2G29620, AT2G29780, AT2G29870, AT2G29930, AT2G29970, AT2G30060,
AT2G30310, AT2G30505, AT2G30560, AT2G31050, AT2G31220, AT2G31410, AT2G31550, AT2G31560, AT2G31990, AT2G32050, AT2G32070, AT2G32140, AT2G32350, AT2G33090, AT2G33160, AT2G33190, AT2G33300, AT2G33420, AT2G33710, AT2G33780, AT2G33855, AT2G34000, AT2G34020, AT2G34030, AT2G34240,
AT2G34270, AT2G34280, AT2G34290, AT2G34330, AT2G34350, AT2G34360, AT2G34380, AT2G34610, AT2G34740, AT2G34820, AT2G34890, AT2G35380, AT2G35382, AT2G35430, AT2G35470, AT2G35585, AT2G35615, AT2G35945, AT2G36200, AT2G36325, AT2G36650, AT2G36690, AT2G36700, AT2G36916, AT2G37660,
AT2G37750, AT2G37820, AT2G37870, AT2G37910, AT2G38010, AT2G38646, AT2G38790, AT2G38920, AT2G39110, AT2G39490, AT2G39690, AT2G39850, AT2G40130, AT2G40270, AT2G40450, AT2G40640, AT2G40680, AT2G40925, AT2G40990, AT2G41150, AT2G41170, AT2G41415, AT2G41780, AT2G41930, AT2G42350,
AT2G42370, AT2G42460, AT2G42520, AT2G42550, AT2G42560, AT2G42860, AT2G42900, AT2G42990, AT2G43120, AT2G43150, AT2G43230, AT2G43460, AT2G43700, AT2G43745, AT2G43960, AT2G44230, AT2G44255, AT2G44370, AT2G44380, AT2G44390, AT2G44430, AT2G44670, AT2G44780, AT2G44830, AT2G44930,
AT2G45220, AT2G45300, AT2G45720, AT2G45750, AT2G45840, AT2G46140, AT2G46170, AT2G46494, AT2G46850, AT2G46940, AT2G47560, AT2G47870, AT3G01085, AT3G01190, AT3G01430, AT3G01880, AT3G02590, AT3G02670, AT3G02750, AT3G03405, AT3G03510, AT3G03880, AT3G04150, AT3G04200, AT3G04330,
AT3G04590, AT3G05130, AT3G05155, AT3G05320, AT3G05327, AT3G05350, AT3G05460, AT3G05545, AT3G05600, AT3G05620, AT3G05770, AT3G06280, AT3G06390, AT3G06780, AT3G06880, AT3G07230, AT3G07250, AT3G07280, AT3G07570, AT3G07620, AT3G08030, AT3G08670, AT3G09162, AT3G09330, AT3G09550,
AT3G09830, AT3G09850, AT3G10030, AT3G10320, AT3G10350, AT3G10470, AT3G10585, AT3G10910, AT3G10912, AT3G10986, AT3G11280, AT3G11300, AT3G11320, AT3G11385, AT3G11405, AT3G11490, AT3G11500, AT3G11773, AT3G12420, AT3G12540, AT3G12850, AT3G13010, AT3G13228, AT3G13430, AT3G13610,
AT3G13700, AT3G13825, AT3G14060, AT3G14250, AT3G14360, AT3G14380, AT3G14452, AT3G14480, AT3G14710, AT3G14760, AT3G14855, AT3G15040, AT3G15115, AT3G15280, AT3G15330, AT3G15350, AT3G15534, AT3G15690, AT3G15720, AT3G15770, AT3G15960, AT3G16175, AT3G16180, AT3G16350, AT3G16510,
AT3G16850, AT3G16851, AT3G17110, AT3G17520, AT3G17845, AT3G18050, AT3G18120, AT3G18670, AT3G18720, AT3G18773, AT3G18900, AT3G18950, AT3G19230, AT3G19320, AT3G19508, AT3G19595, AT3G19615, AT3G19800, AT3G19850, AT3G20200, AT3G20220, AT3G20360, AT3G20850, AT3G20980, AT3G20990,
AT3G21040, AT3G21050, AT3G21210, AT3G21320, AT3G21338, AT3G21340, AT3G21570, AT3G21680, AT3G21710, AT3G21781, AT3G21791, AT3G22133, AT3G22340, AT3G22410, AT3G22436, AT3G22560, AT3G22723, AT3G23172, AT3G23175, AT3G23350, AT3G23360, AT3G23420, AT3G23460, AT3G23770, AT3G24093,
AT3G24230, AT3G24240, AT3G24250, AT3G24460, AT3G24490, AT3G24580, AT3G25290, AT3G25550, AT3G25600, AT3G26140, AT3G26470, AT3G26490, AT3G26782, AT3G27860, AT3G27965, AT3G28193, AT3G28270, AT3G28412, AT3G28420, AT3G28510, AT3G28560, AT3G28570, AT3G28580, AT3G28590, AT3G28610,
AT3G28780, AT3G28790, AT3G29153, AT3G29725, AT3G29800, AT3G30280, AT3G30714, AT3G30841, AT3G32925, AT3G33055, AT3G33058, AT3G33163, AT3G41761, AT3G42090, AT3G42316, AT3G42430, AT3G42800, AT3G42886, AT3G42890, AT3G43180, AT3G43710, AT3G43750, AT3G43760, AT3G44005, AT3G44380,
AT3G44400, AT3G44605, AT3G44620, AT3G44810, AT3G44840, AT3G44960, AT3G44970, AT3G44980, AT3G45120, AT3G45253, AT3G45390, AT3G45480, AT3G45577, AT3G45760, AT3G45790, AT3G45810, AT3G45850, AT3G46050, AT3G46070, AT3G46170, AT3G46280, AT3G46360, AT3G46385, AT3G46570, AT3G46700,
AT3G46710, AT3G46800, AT3G46840, AT3G46890, AT3G46901, AT3G46990, AT3G47030, AT3G47050, AT3G47180, AT3G47660, AT3G48195, AT3G48346, AT3G48450, AT3G49051, AT3G49070, AT3G49305, AT3G49520, AT3G50180, AT3G50230, AT3G50270, AT3G50280, AT3G50295, AT3G50300, AT3G50900, AT3G51120,
AT3G51130, AT3G51220, AT3G51325, AT3G51360, AT3G51410, AT3G51670, AT3G51760, AT3G51870, AT3G53065, AT3G53140, AT3G53490, AT3G53550, AT3G53840, AT3G53940, AT3G54100, AT3G54390, AT3G54800, AT3G54802, AT3G55550, AT3G55650, AT3G55890, AT3G56060, AT3G56080, AT3G56260, AT3G56280,
AT3G56350, AT3G56360, AT3G56520, AT3G56880, AT3G57840, AT3G57850, AT3G57950, AT3G57958, AT3G58020, AT3G58210, AT3G58250, AT3G58310, AT3G58390, AT3G58430, AT3G58820, AT3G58877, AT3G59070, AT3G59110, AT3G59170, AT3G59240, AT3G59260, AT3G59340, AT3G59640, AT3G59840, AT3G60060,
AT3G60110, AT3G60238, AT3G60270, AT3G60560, AT3G60710, AT3G61290, AT3G61300, AT3G61390, AT3G61500, AT3G61680, AT3G61720, AT3G62070, AT3G62529, AT3G63290, AT3G63360, AT4G00236, AT4G00300, AT4G00467, AT4G00560, AT4G00750, AT4G00780, AT4G00840, AT4G00870, AT4G00872, AT4G01000,
AT4G01150, AT4G01230, AT4G01380, AT4G01810, AT4G01960, AT4G02650, AT4G02715, AT4G02870, AT4G03290, AT4G04170, AT4G04410, AT4G04972, AT4G04980, AT4G05240, AT4G05260, AT4G05265, AT4G05494, AT4G05495, AT4G05540, AT4G06479, AT4G06494, AT4G06565, AT4G06700, AT4G07720, AT4G08160,
AT4G08540, AT4G08596, AT4G08740, AT4G09090, AT4G09100, AT4G09120, AT4G09130, AT4G09300, AT4G09450, AT4G09455, AT4G09540, AT4G09870, AT4G09940, AT4G09965, AT4G10060, AT4G10070, AT4G10490, AT4G10500, AT4G10507, AT4G10510, AT4G10530, AT4G10540, AT4G10660, AT4G10820, AT4G11300,
AT4G11690, AT4G11700, AT4G11730, AT4G11910, AT4G11950, AT4G12065, AT4G12160, AT4G12370, AT4G12690, AT4G13840, AT4G14060, AT4G14225, AT4G14240, AT4G14280, AT4G14368, AT4G14530, AT4G14650, AT4G14740, AT4G15040, AT4G15430, AT4G15450, AT4G15610, AT4G15630, AT4G15740, AT4G16050,
AT4G16155, AT4G16190, AT4G16200, AT4G16640, AT4G16720, AT4G16745, AT4G17210, AT4G17260, AT4G17470, AT4G17670, AT4G17713, AT4G17765, AT4G18090, AT4G18110, AT4G18340, AT4G18425, AT4G18540, AT4G18630, AT4G18920, AT4G18930, AT4G19360, AT4G19370, AT4G19450, AT4G19460, AT4G19520,
AT4G19580, AT4G19633, AT4G19720, AT4G19730, AT4G19740, AT4G19820, AT4G19910, AT4G19980, AT4G20040, AT4G20080, AT4G20190, AT4G20800, AT4G20820, AT4G20860, AT4G21260, AT4G21437, AT4G21650, AT4G21770, AT4G21890, AT4G21970, AT4G22030, AT4G22066, AT4G22120, AT4G22545, AT4G22592,
AT4G22900, AT4G23030, AT4G23540, AT4G23740, AT4G24060, AT4G24140, AT4G24160, AT4G24170, AT4G24320, AT4G24440, AT4G24480, AT4G24780, AT4G25070, AT4G25090, AT4G25235, AT4G25930, AT4G25940, AT4G26095, AT4G26400, AT4G26470, AT4G26770, AT4G27052, AT4G27190, AT4G27570, AT4G28100,
AT4G28140, AT4G28330, AT4G28430, AT4G28460, AT4G28570, AT4G28740, AT4G28780, AT4G28800, AT4G28890, AT4G29030, AT4G29310, AT4G29450, AT4G29700, AT4G29710, AT4G30030, AT4G30050, AT4G30180, AT4G30240, AT4G30250, AT4G30260, AT4G30400, AT4G30662, AT4G30872, AT4G31020, AT4G31080,
AT4G31330, AT4G31470, AT4G31620, AT4G31630, AT4G31680, AT4G32080, AT4G32510, AT4G32785, AT4G32930, AT4G33080, AT4G33150, AT4G33230, AT4G33810, AT4G33830, AT4G33860, AT4G33890, AT4G33970, AT4G34380, AT4G34450, AT4G34480, AT4G34555, AT4G34920, AT4G34930, AT4G35025, AT4G35030,
AT4G35160, AT4G35360, AT4G35655, AT4G35670, AT4G35680, AT4G35820, AT4G35850, AT4G36052, AT4G36390, AT4G36420, AT4G36430, AT4G36610, AT4G36700, AT4G36770, AT4G36790, AT4G36988, AT4G37420, AT4G37705, AT4G37710, AT4G37850, AT4G38540, AT4G38552, AT4G38860, AT4G39020, AT4G39140,
AT4G39530, AT4G39670, AT59, AT5G01090, AT5G01250, AT5G01320, AT5G02090, AT5G02180, AT5G02385, AT5G03435, AT5G03452, AT5G03510, AT5G03620, AT5G03795, AT5G03858, AT5G04000, AT5G04310, AT5G04390, AT5G04680, AT5G04690, AT5G04780, AT5G04810, AT5G04980, AT5G05025, AT5G05050,
AT5G05180, AT5G05280, AT5G05282, AT5G05320, AT5G05880, AT5G06270, AT5G06330, AT5G06470, AT5G06520, AT5G07600, AT5G07640, AT5G07850, AT5G08270, AT5G09430, AT5G09560, AT5G09770, AT5G10110, AT5G10340, AT5G10590, AT5G10660, AT5G11070, AT5G11140, AT5G11620, AT5G11730, AT5G11840,
AT5G12300, AT5G12900, AT5G13181, AT5G13380, AT5G13810, AT5G13940, AT5G14020, AT5G14602, AT5G14700, AT5G14890, AT5G14980, AT5G14990, AT5G15110, AT5G15120, AT5G15570, AT5G16090, AT5G16280, AT5G16350, AT5G16410, AT5G16720, AT5G16920, AT5G17580, AT5G17590, AT5G17600, AT5G17720,
AT5G18030, AT5G18130, AT5G18407, AT5G18420, AT5G18450, AT5G18850, AT5G18910, AT5G19870, AT5G20700, AT5G20885, AT5G21105, AT5G21110, AT5G21950, AT5G22080, AT5G22180, AT5G22310, AT5G22470, AT5G22730, AT5G23180, AT5G23413, AT5G23970, AT5G24430, AT5G24450, AT5G24790, AT5G24879,
AT5G24940, AT5G25102, AT5G25320, AT5G25400, AT5G25420, AT5G25430, AT5G25470, AT5G25560, AT5G26080, AT5G26100, AT5G26114, AT5G26150, AT5G26250, AT5G26300, AT5G26717, AT5G27140, AT5G27230, AT5G27510, AT5G28050, AT5G28190, AT5G28210, AT5G28295, AT5G28310, AT5G28470, AT5G28620,
AT5G28637, AT5G28690, AT5G28776, AT5G28996, AT5G31804, AT5G31821, AT5G32072, AT5G33370, AT5G33441, AT5G34870, AT5G35640, AT5G35660, AT5G35926, AT5G35960, AT5G36270, AT5G37140, AT5G37160, AT5G37210, AT5G37220, AT5G37320, AT5G37450, AT5G37490, AT5G37550, AT5G37650, AT5G37710,
AT5G38100, AT5G38130, AT5G38210, AT5G38250, AT5G38310, AT5G38386, AT5G38610, AT5G38710, AT5G38960, AT5G39000, AT5G39470, AT5G39861, AT5G39863, AT5G40382, AT5G40590, AT5G40680, AT5G41310, AT5G41800, AT5G42050, AT5G42203, AT5G42410, AT5G42490, AT5G42680, AT5G42850, AT5G43175,
AT5G43420, AT5G43520, AT5G43535, AT5G43590, AT5G44260, AT5G44310, AT5G44345, AT5G44360, AT5G44375, AT5G44550, AT5G44660, AT5G44680, AT5G44690, AT5G44760, AT5G44820, AT5G44894, AT5G44960, AT5G45085, AT5G45120, AT5G45200, AT5G45240, AT5G45275, AT5G45840, AT5G45850, AT5G45990,
AT5G46040, AT5G46105, AT5G46200, AT5G46490, AT5G46510, AT5G46530, AT5G47060, AT5G47150, AT5G47430, AT5G47530, AT5G48130, AT5G48510, AT5G48650, AT5G48690, AT5G48710, AT5G48740, AT5G48940, AT5G49301, AT5G49350, AT5G49525, AT5G49770, AT5G49920, AT5G50290, AT5G51110, AT5G51260,
AT5G51500, AT5G51920, AT5G51930, AT5G52270, AT5G52420, AT5G52480, AT5G52690, AT5G52780, AT5G52882, AT5G53110, AT5G53592, AT5G53635, AT5G53680, AT5G53770, AT5G53960, AT5G54010, AT5G54130, AT5G54145, AT5G54210, AT5G54300, AT5G54375, AT5G54400, AT5G54585, AT5G54990, AT5G55056,
AT5G55420, AT5G55520, AT5G56369, AT5G56390, AT5G56850, AT5G56880, AT5G57080, AT5G57345, AT5G57510, AT5G57700, AT5G57730, AT5G57770, AT5G58412, AT5G58660, AT5G58750, AT5G58820, AT5G58830, AT5G58840, AT5G59110, AT5G59190, AT5G59540, AT5G59770, AT5G60010, AT5G60060, AT5G60070,
AT5G60080, AT5G60090, AT5G60520, AT5G60530, AT5G60700, AT5G60710, AT5G61120, AT5G61350, AT5G61560, AT5G61570, AT5G61620, AT5G61710, AT5G61720, AT5G61750, AT5G61890, AT5G62065, AT5G62150, AT5G62240, AT5G62627, AT5G62720, AT5G62730, AT5G62820, AT5G62970, AT5G63410, AT5G63520,
AT5G63690, AT5G63710, AT5G64110, AT5G64190, AT5G64230, AT5G64250, AT5G64790, AT5G65130, AT5G65300, AT5G66070, AT5G66080, AT5G66220, AT5G66260, AT5G66670, AT5G66790, AT5G66950, AT5G67090, AT5G67411, AT5G67540, AT5G67550, AT5G67640, AT5MAT, ATBETAFRUCT4, ATBFRUCT1, ATCHX1,
ATCHX13, ATCSLA15, ATG6, ATG8H, ATL1F, ATMYC1, ATPC1, ATPMEPCRD, ATPP2-B3, ATPXG2, ATXR6, AUX1, B120, BAG2, BAK1, BAM1, BAM2, BAM6, BAT1, BAT5, BBX10, BBX12, BBX30, BBX9, BCCP2,
BCS1, BEE2, BEH1, BEL1, BG3, BGAL14, BGAL17, BGAL4, BGL2, BGLU16, BGLU2, BGLU46, BGLU47, BGLU5, BGLU7, bHLH071, BHLH100, BHLH101, bHLH38, bHLH39, BIP3, BLH11, BLH4, BME3, BOA,
BOR5, BPM1, BPS3, BR6OX1, BR6OX2, BRC1, BRG1, BRH1, BRL2, BSK1, BT4, BXL2, BZIP25, BZIP49, BZO1, C4H, CAB2, CAD1, CAD5, CAD9, Cand2, Cand8, CASP2, CAX4, CAX6,
CBL9, CBSX3, CCD7, CCD8, CCL, CCR2, CCR4, CDA1, cdc2cAt, CDEF1, CDKC;1, CEN2, CER1, CER2, CESA1, CHAT, CHI, ChiC, CHX10, CHX11, CHX12, CHX14, CHX17, CHX2, CHX20,
CHX25, CHX27, CHX6A, CHX6B, CHX9, CIL, CIPK17, CIPK20, CIPK21, CIPK4, CIPK7, CKI1, CKL13, CLC-A, CLE10, CLE9, CLL1, CLPC1, CLPP4, CLPR4, CMPG1, CNGC15, CNGC16, CNGC8, COBL10,
COL5, CP1, CPK14, CPK18, CPK25, CPK29, cPT9, CRD1, CRF10, CRF11, CRF9, CRK13, CRK16, CRK18, CRK25, CRK32, CRK36, CRK37, CRK38, CRK40, CRK41, CRP4, CSLB01, CSLD2, CSLD4,
CSLE1, CSLG2, CSY1, CTF2B, CuAO1, CWINV5, cwINV6, CYCA3;3, CYP38, CYP704B1, CYP705A4, CYP705A8, CYP706A2, CYP707A1, CYP708A1, CYP709B1, CYP710A1, CYP711A1, CYP712A2, CYP714A1, CYP714A2, CYP716A1, CYP718, CYP71B10, CYP71B20,
CYP71B21, CYP71B26, CYP71B27, CYP71B33, CYP71B37, CYP71B9, CYP72A7, CYP76C1, CYP76C2, CYP76C5, CYP76C6, CYP78A5, CYP81D11, CYP81D4, CYP81G1, CYP83A1, CYP83B1, CYP86A1, CYP86C1, CYP86C2, CYP86C3, CYP86C4, CYP94B1, CYP94B2, CYP94C1,
CYP94D1, CYP96A10, CYP96A15, CYP96A3, CYP96A4, CYP96A5, CYSA, DAA1, DAN1, DAZ2, DBR1, DEG3, DES-1-LIKE, DGK4, DGR1, DIN9, DIR6, DLAH, DML2, DOF6, DOX1, DPE1, DRP4A, DSEL, DUF7,
DWF4, DXPS1, EBS3, EC1.3, EC1.4, EDA2, EDA5, EDA6, EDF3, EGY2, eIF6B, EMB2423, emb2731, EMB2758, EMB3011, EMF1, EMS1, ERD7, ERF104, ERF3, ERF8, ERL1, ERO1, ESL1, ESM1,
ESP, ETR2, EXL2, EXO70A2, EXO70H3, EXO70H5, EXPA1, EXPA10, EXPA17, EXPA8, FAD2, FAF2, FBA2, FEI2, FEZ, FH3, FH4, FHY1, FLA12, FLA21, FLS2, FLS3, FLS5, FNR1, FOLB2,
FRB1, FRO1, FRO3, FRUCT5, FTIP1, FUR1, FUS3, FYPP1, G3Pp2, G3Pp3, G6PD5, GAD5, GAE6, GALS2, GALS3, GATA19, GATA20, GATA23, GATA4, GATB, GATL10, GCL2, GDI, GEA6, GGP3,
GGPS3, GGT2, GGT3, GH3.17, GH9B16, GH9C2, GH9C3, GIP1, GL2, GL3, GlcNAc1pUT1, GLIP6, GLK2, GLN1;4, GLR1.1, GLR2.3, GLR2.9, GLTP1, GNA1, GOA, GPAT1, GPAT6, GR-RBP1, GRXS13, GS1,
GSO1, GSO2, GSTF12, GSTF7, GSTU14, GSTU2, GSTU20, GSTU22, GT2, GXM2, HA8, HB-7, HB16, HB2, HCD1, HCF173, HDG11, HDG4, HDG7, HEMA2, hemf2, HGO, HHP1, HIR2, HKL3,
HLS1, HMG2, HMGS, HMT-1, HO4, HR4, Hrd1A, HSD5, HSF4, HSFA6A, HVA22B, IAA18, IAA2, IAA29, IAA9, IAGLU, IBR1, ICK1, IDD4, IDD5, IDL3, IKU2, ILL5, IOS1, IPT7,
IQD19, iqd32, IREG2, IRX1, IRX12, IRX3, JAL23, JP630, KCS1, KCS19, KING1, KLCR1, KLCR2, KNAT4, KOR2, KPL, KT5, LAC16, LAC3, LACS2, LAG13, LARP6c, LATE, LBD37, LBD38,
LBD9, LCR11, LCR40, LCR49, LCR54, LCR76, LCV3, LEA4-5, LEC2, LECRKA4.2, LOG5, LON3, LOV1, LOX5, LOX6, LPR1, LPR2, LSH5, LTI65, LTI78, LTL1, MAKR4, MAP2B, MAP65-9, MAPKKK13,
MAPKKK17, MAPKKK20, MBD3, MBD7, MBD8, MBF1C, MC5, MCA2, MDHAR, MDP40, MEB1, MEB2, MEE16, MEE66, MES17, MES9, MGL, MIF3, MIOX2, MIOX4, MIOX5, MIR156h, MIR164a, MIR172d, MIR397a,
MIR406, MIR822, MIR837, MIR858a, MIR868, MIZ1, MKK10, MKK7, MKK8, MLO13, MLO9, MRH1, MRH6, MRLK, MRN1, MSH6, MSL4, MSRB5, MUM2, MYB107, MYB112, MYB117, MYB120, MYB14, MYB16,
MYB17, MYB19, MYB29, MYB39, MYB61, MYB68, MYB72, MYB79, MYB83, MYB85, MYB96, MYB98, NAC001, NAC007, NAC010, NAC016, NAC023, NAC024, NAC036, NAC045, NAC047, NAC077, NAC083, NAC100, NAC3,
NAP, NAP12, NAPRT2, NAT7, NBP35, NDA2, NDB3, NDB4, NEF1, NF-YB5, NFU3, NHL1, NHL25, NHX6, NIC2, NIC3, NIK2, NIT2, NLA, NMNAT, NMT1, NPH3, NPQ4, NRPD1A, NRPE3B,
NRT1.6, NRT1.7, NRT1.8, NRT2.2, NSH3, NTL, NTRC, NUDT10, OBP4, OCT1, OCT5, OCT6, OFP17, OFP2, OPT5, OPT8, ORC5, ORP1A, ORP4A, OTP51, OTP85, p24beta2, p24delta5, PAB1, PAD3,
PAL3, PAO2, PAP1, PAP14, PAP28, PAP6, PAP7, PAP85, PAPS3, PARVUS, PATL1, PDAT, PDE337, PDF1.5, PDF2, PDK1, PDLP4, PER64, PERK11, PERK14, PERK7, PETC, PETE1, PGP10, PGSIP3,
PGSIP4, PHB, PHB5, PHO1;H1, PHOT1, PHT1;4, PHT3;2, PIN8, PLC1, PLDALPHA3, PLDBETA2, PLDP2, PLL2, PLL3, PLL4, PLP4, PLP9, PMAT1, PMAT2, PMDH1, PME61, PMI1, PMSR1, PMSR4, PMT1,
PMT6, PMZ, PNG1, PnsB5, PORA, PORB, PP2-A8, PP2-B15, PP2-B2, PP2-B5, PP2C5, PPC4, PPDK, PPH, PRA1.F1, PRA8, PRK, PRK3, PRK5, PRK6, PRN, PRXCB, PSAG, PSBO2, PSD2,
PSD3, PTAC13, PTAC16, PTEN1, PTR5, PUB12, PUB15, PUB23, PUM13, PUM14, PUM18, PUM22, PUM7, PUP6, PWD, PYD4, PYE, QPT, QUA1, QWRF4, RAB7A, RALF23, RALFL19, RALFL32, RALFL33,
RAT5, RBCS1A, RBCS3B, RBK1, RBP1, RCAR1, RD19, RFC1, RGA1, RGL3, RH8, RHS12, RHS17, RHS18, RIC3, RIC5, RING, RIP4, RIP5, RK2, RK3, RKD4, RKL1, RLK1, RLM1,
RLP2, RLP20, RLP21, RLP22, RLP36, RLP49, RLP50, RLP55, ROPGEF13, ROPGEF4, ROPGEF8, ROPGEF9, RPS17, RPS4, RR20, RTFL15, RWA1, RWP1, RXF12, SAG13, SAL2, SAP7, SAUR19, SBE2.2, SBP3,
SBT4.12, SCL14, scpl10, scpl23, scpl29, scpl46, scpl47, SD2-5, SDP6, SEC15A, SEF, SEOa, SEOR1, SERAT1;1, SGR2, SHB1, SHH1, SHP1, SHT, SIEL, SIM, SK13, SK19, SK21, SK42,
SKIP1, sks16, sks4, sks8, SLAH2, SLG1, SNL2, SOS2, SOS3, SPL8, SPPL5, SQE3, SRF5, SRP2, SRS7, SSL2, STN7, STP6, STY1, STY2, SUE4, SULTR1;3, SUP, SUS3, SUVH9,
SVB, SVL5, SYP112, SYP125, SYP131, SYP31, TAF11, TAR2, TAT7, TBL2, TBL22, TBL26, TBL3, TBL4, TDX, TET14, TGA10, TH8, THH1, TIM17-1, TIP1;3, TIP4;1, TK1b, TLP-3, TMN6,
TPPG, TPR12, TPR13, TPR14, TPS21, TRE1, TSD2, TT12, TT4, TTA1, TTG2, TTL1, TTN8, TUB8, U2.3, U6-29, UBC10, UBC16, UBP18, UCC2, UCC3, UCN, UCNL, UF3GT, UFO,
UGT71B8, UGT73D1, UGT74E2, UGT74F1, UGT74F2, UGT76C1, UGT76D1, UGT76E12, UGT78D3, UGT84A3, UGT84A4, UMAMIT13, UMAMIT25, UMAMIT34, UMAMIT35, UMAMIT8, UNE14, UPP, UVR8, UXS3, VEL2, VIT1, VPS28-1, VSP1, VSR2,
VSR7, WAG1, WAG2, WAK3, WAK4, WAVH1, WIH3, WNK9, WOX10, WOX14, WRKY10, WRKY29, WRKY31, WRKY47, WRKY58, WRKY6, WRKY61, WRKY65, WRKY75, WRKY9, WVD2, XIE, XIP1, XTH12, XTH24,
YKT61, YLS5, YSL1, YSL2, YUC10, YUC3, YUC9, YY1, ZAT6, ZF14, ZF2, ZFN2, ZFP4, ZIP10, ZIP3, ZW9
